# pentose phosphate pathway

Organism: Homo sapiens
Source: HumanCyc, ConsensusPathDB

Genes (10):
TKT, RPE, TALDO1, G6PD, TKTL1, PGD, PGLS, TKTL2, RPIA, H6PD
